Gene list: Increased Interferon-Gamma Secretion MP:0008566
Species: Mus musculus
Database: Enrichr library MGI Mammalian Phenotype Level 4 2024
Set type: genes associated with a phenotype
Resource: http://www.informatics.jax.org/

Genes (104):
Socs2, Cd86, Ido1, Ptpn2, Pdcd1lg2, Cd276, Mbp, Vipr2, Rnf20, Rnf128, Dtx1, Clec4d, Prdm11, Ccr5, Timd4, Havcr1, Comt, Il10, Icosl, Dusp22, Pdlim2, Lgals1, E2f1, Vsir, Tsc22d3,
Pecam1, Pdcd1, Tnfsf12, Mark2, Dusp10, Hif1a, Zbtb7b, Rsad2, Gpr15, Adamts2, Gpr34, Mefv, Il10rb, Efs, Prf1, Il21r, Il4, Lat, Gadd45b, Sstr4, Pip4k2c, Tgfb1, Stk17b, Tnfsf10, Klrc1,
Itgb2, Casp12, Stx11, Stk4, Nos2, Ccr2, Rnf43, Il27ra, Il20rb, Tnfsf13, IGHA1, Ccr4, Mst1r, Il6st, Ifnb1, Ebi3, Dmd, Mmp9, Zc3h12a, Cd247, Clec4n, B3gnt6, Il5, Trim27, Hcst,
Vtcn1, Tslp, Sesn1, Adamts14, Pla2g2d, Mir125a, Birc3, Stat6, Muc2, Tnf, Ccr1, Nlrp3, Gnai2, Nfil3, Ifngr1, Slc33a1, Il27, Pparg, Birc2, Ccr6, Il13ra2, Tnfrsf21, Cd19, Tnfaip8l2, Il13,
Marco, Cd274, Socs4, Lat2
